Organism: Homo sapiens
Source: Enrichr library Jensen COMPARTMENTS
Set type: proteins located in a subcellular compartment
Resource: http://compartments.jensenlab.org/

Genes (20):
RAB3GAP1, ATL3, ARV1, CASQ1, LNPK, PARP16, RAB10, OSBPL8, REEP5, ASPH, KPNB1, SPAST, ZFYVE27, RAB18, STIMATE, STIM1, REEP1, ATL1, FKBP1A, RYR1

Gene list: Endoplasmic reticulum subcompartment
